GO term: sodium:proton antiporter activity
Species: Candida tropicalis MYA-3404
Database: Gene Ontology annotations
Description: Enables the transfer of a solute or solutes from one side of a membrane to the other according to the reaction: Na+(out) + H+(in) = Na+(in) + H+(out).
Identifier: GO:0015385
Synonyms: sodium/hydrogen antiporter activity; sodium:hydrogen antiporter activity; sodium:hydrogen exchange activity; sodium:hydrogen exchanger
Parent terms: is a sodium ion transmembrane transporter activity; is a metal cation:proton antiporter activity
Aspect: molecular function
Evidence codes: IEA electronic annotation

Genes annotated directly (2):
- CNH1 (Cnh1p): enables, IEA
- NHX1 (bifunctional K:H/Na:H antiporter): enables, IEA
